abnormal regulatory T cell number
Mus musculus, Mouse Genome Informatics, Mammalian Phenotype annotations of single-gene genotypes

deviation from the average count of the specialized subpopulation of T cells that act to suppress activation of the immune system and thus maintain immune system homeostasis and prevent pathological self-reactivity

Identifier: MP:0004972
Synonyms: abnormal suppressor T cell number; abnormal Treg cell number
Parent terms: is a abnormal regulatory T cell morphology; is a abnormal T cell number
Child terms with annotated genes: increased regulatory T cell number (55); decreased regulatory T cell number (60); abnormal CD4-positive, CD25-positive, alpha-beta regulatory T cell number (47)

Genes whose perturbation gives this phenotype (4):
- Nckap1l (NCK associated protein 1 like): Nckap1l<m1Iri>/Nckap1l<m1Iri> PMID:19015308
- Sell (selectin, lymphocyte): Sell<tm1Tft>/Sell<tm1Tft> PMID:17182566; Sell<tm2Tft>/Sell<tm2.1Tft> PMID:17182566
- Tnk2 (tyrosine kinase, non-receptor, 2): Tnk2<tm1.2Npma>/Tnk2<tm1.2Npma> PMID:36376335
- Zap70 (zeta-chain (TCR) associated protein kinase): Zap70<mrtle>/Zap70<rps> PMID:24164480; Zap70<mrtle>/Zap70<mrtle> PMID:24164480

Further genes annotated to more specific terms (103):
- Aire (autoimmune regulator)
- Arhgef1 (Rho guanine nucleotide exchange factor 1)
- Arpc1b (actin related protein 2/3 complex, subunit 1B)
- B4galt3 (UDP-Gal:betaGlcNAc beta 1,4-galactosyltransferase, polypeptide 3)
- Bach2 (BTB and CNC homology, basic leucine zipper transcription factor 2)
- Batf (basic leucine zipper transcription factor, ATF-like)
- Bcl2l11 (BCL2 like 11)
- C9orf72 (C9orf72, member of C9orf72-SMCR8 complex)
- Card11 (caspase recruitment domain family, member 11)
- Carmil2 (capping protein regulator and myosin 1 linker 2)
- Ccl27a (C-C motif chemokine ligand 27A)
- Cd1d1 (CD1d1 antigen)
- Cd22 (CD22 antigen)
- Cd247 (CD247 antigen)
- Cd27 (CD27 antigen)
- Cd28 (CD28 antigen)
- Cd38 (CD38 antigen)
- Cd40lg (CD40 ligand)
- Cd5 (CD5 antigen)
- Cd70 (CD70 antigen)
- Cd86 (CD86 antigen)
- Cog6 (component of oligomeric golgi complex 6)
- Colgalt2 (collagen beta(1-O)galactosyltransferase 2)
- Ctsl (cathepsin L)
- Cttnbp2 (cortactin binding protein 2)
- Dcaf15 (DDB1 and CUL4 associated factor 15)
- Diaph1 (diaphanous related formin 1)
- Dph6 (diphthamine biosynthesis 6)
- Duoxa2 (dual oxidase maturation factor 2)
- E2f1 (E2F transcription factor 1)
- Elmo1 (engulfment and cell motility 1)
- Fads1 (fatty acid desaturase 1)
- Fgl2 (fibrinogen-like protein 2)
- Foxn4 (forkhead box N4)
- Foxp3 (forkhead box P3)
- Gm5148 (predicted gene 5148)
- Gmds (GDP-mannose 4, 6-dehydratase)
- Gpr15 (G protein-coupled receptor 15)
- H2-Ab1 (histocompatibility 2, class II antigen A, beta 1)
- Hbs1l (Hbs1-like (S. cerevisiae))
- Ier3 (immediate early response 3)
- Ikbkb (inhibitor of kappaB kinase beta)
- Ikbkg (inhibitor of kappaB kinase gamma)
- Ikzf1 (IKAROS family zinc finger 1)
- Il15 (interleukin 15)
- Il1rl2 (interleukin 1 receptor-like 2)
- Il2 (interleukin 2)
- Il27 (interleukin 27)
- Il2rb (interleukin 2 receptor, beta chain)
- Il36g (interleukin 36G)
- Itk (IL2 inducible T cell kinase)
- Krt1 (keratin 1)
- Lair1 (leukocyte-associated Ig-like receptor 1)
- Lancl2 (LanC (bacterial lantibiotic synthetase component C)-like 2)
- Lgals9 (lectin, galactose binding, soluble 9)
- Lrba (LPS-responsive beige-like anchor)
- Lrrc8a (leucine rich repeat containing 8A VRAC subunit A)
- Ltn1 (listerin E3 ubiquitin protein ligase 1)
- Map3k14 (mitogen-activated protein kinase kinase kinase 14)
- Marchf1 (membrane associated ring-CH-type finger 1)
- Mir125a (microRNA 125a)
- Mir146 (microRNA 146)
- Mir155 (microRNA 155)
- Mmp20 (matrix metallopeptidase 20 (enamelysin))
- Myct1 (myc target 1)
- Ncf2 (neutrophil cytosolic factor 2)
- Nfatc1 (nuclear factor of activated T cells, cytoplasmic, calcineurin dependent 1)
- Nfkb1 (nuclear factor of kappa light polypeptide gene enhancer in B cells 1, p105)
- Nfkbia (nuclear factor of kappa light polypeptide gene enhancer in B cells inhibitor, alpha)
- Nup210 (nucleoporin 210)
- Pax5 (paired box 5)
- Pclaf (PCNA clamp associated factor)
- Pdcd1 (programmed cell death 1)
- Pepd (peptidase D)
- Pi16 (peptidase inhibitor 16)
- Pik3r1 (phosphoinositide-3-kinase regulatory subunit 1)
- Pip4k2c (phosphatidylinositol-5-phosphate 4-kinase, type II, gamma)
- Ptgdr (prostaglandin D receptor)
- Ptpn22 (protein tyrosine phosphatase, non-receptor type 22 (lymphoid))
- Ptpn6 (protein tyrosine phosphatase, non-receptor type 6)
- Rasgrp1 (RAS guanyl releasing protein 1)
- Rwdd1 (RWD domain containing 1)
- Sack1h (scaffolding CK1 anchoring protein H)
- Setd5 (SET domain containing 5)
- Siglecg (sialic acid binding Ig-like lectin G)
- Sik3 (SIK family kinase 3)
- Spred1 (sprouty protein with EVH-1 domain 1, related sequence)
- Stim1 (stromal interaction molecule 1)
- Sytl1 (synaptotagmin-like 1)
- Tap1 (transporter 1, ATP-binding cassette, sub-family B (MDR/TAP))
- Tespa1 (thymocyte expressed, positive selection associated 1)
- Tgfb1 (transforming growth factor, beta 1)
- Thbs1 (thrombospondin 1)
- Themis (thymocyte selection associated)
- Traf3ip3 (TRAF3 interacting protein 3)
- Trex1 (three prime repair exonuclease 1)
- Trim56 (tripartite motif-containing 56)
- Txnip (thioredoxin interacting protein)
- Usp17lc (ubiquitin specific peptidase 17-like C)
- Vdr (vitamin D (1,25-dihydroxyvitamin D3) receptor)
- Xcl1 (chemokine (C motif) ligand 1)
- Zfp335 (zinc finger protein 335)
- Zscan10 (zinc finger and SCAN domain containing 10)
